# RNA polymerase IV complex

Organism: Arabidopsis thaliana
Source: Gene Ontology annotations
Aspect: cellular component
Evidence codes: IBA biological aspect of ancestor; IDA direct assay; IEA electronic annotation; IPI physical interaction; ISS sequence or structural similarity

RNA polymerase IV is a multisubunit RNA polymerase complex found in the nucleus of plants and involved in accumulation of siRNAs and in DNA methylation-dependent silencing of endogenous repeated sequences. Pol IV is composed of subunits that are paralogous or identical to the 12 subunits of Pol II. The largest and second-largest subunits of Pol IV are the catalytic subunits and share similarity with the corresponding subunits of other eukaryotic and bacterial multisubunit RNA polymerases. The second largest subunit is also found in RNA polymerase V, while the largest subunit is found only in RNAP IV complex.

Genes annotated directly (16):
- NRPB11 (DNA-directed RNA polymerase, RBP11-like protein): part of, IDA PMID:19110459
- NRPD2A (nuclear RNA polymerase D2A): part of, IDA PMID:15766525; IDA PMID:16140984; IDA PMID:19110459
- NRPB8B (RNA polymerase Rpb8): part of, IDA PMID:19110459
- NRPB10 (RNA polymerases N / 8 kDa subunit): part of, IDA PMID:19110459
- NRPD7 (RNA polymerase Rpb7-like, N-terminal domain-containing protein): part of, IDA PMID:19110459
- NRPB3 (DNA-directed RNA polymerase family protein): part of, IDA PMID:19110459; IEA
- NRPB6A (RNA polymerase Rpb6): part of, IDA PMID:19110459
- NRPD1B (nuclear RNA polymerase D1B): part of, IDA PMID:15766525; IBA
- NRPD1A (nuclear RNA polymerase D1A): part of, IDA PMID:16140984; IDA PMID:19110459; IBA
- NRPB5 (Eukaryotic rpb5 RNA polymerase subunit family protein): part of, IDA PMID:19110459
- NRPE3B (DNA-directed RNA polymerase family protein): part of, IDA PMID:19110459; IEA
- NRPB9B (RNA polymerases M/15 Kd subunit): part of, IDA PMID:19110459
- NRPD4 (RNA polymerase II, Rpb4, core protein): part of, IDA PMID:19110459; IPI with NRPD1A PMID:19204117
- NRPD2B (nuclear RNA polymerase D2B): part of, ISS
- NRPB12 (DNA directed RNA polymerase, 7 kDa subunit): part of, IDA PMID:19110459
- RPB5D (RNA polymerase II fifth largest subunit, D): part of, IDA PMID:19110459

Identifier: GO:0000418
Synonyms: DNA-directed RNA polymerase IV complex; DNA-directed RNA polymerase IVa complex
Parent terms: is a DNA-directed RNA polymerase complex; is a nuclear protein-containing complex
